GO term: proteoglycan binding
Species: Xenopus laevis
Database: Gene Ontology annotations
Description: Binding to a proteoglycan, any glycoprotein in which the carbohydrate units are glycosaminoglycans.
Identifier: GO:0043394
Parent terms: is a protein binding; is a carbohydrate derivative binding
Child terms with annotated genes: heparan sulfate proteoglycan binding (3); syndecan binding (4)
Aspect: molecular function
Evidence codes: ISS sequence or structural similarity

Genes annotated directly (1):
- ada2.L (adenosine deaminase 2 L homeolog): enables, ISS

Further genes annotated to more specific terms (7):
- fzd7.L (frizzled class receptor 7 L homeolog)
- dvl2.L (dishevelled segment polarity protein 2 L homeolog)
- mdk.L (midkine L homeolog)
- chrd.S (chordin, gene 1 S homeolog)
- grem1.L (gremlin 1, DAN family BMP antagonist L homeolog)
- fzd7.S (frizzled class receptor 7 S homeolog)
- mdk.S (midkine S homeolog)
